Disease: granular corneal dystrophy type II
Species: Homo sapiens
Database: GenCC gene-disease validity submissions
Identifier: MONDO:0011855

Genes (1):
- TGFBI (transforming growth factor beta induced): supportive (autosomal dominant, Orphanet) PMID:22815629; definitive (autosomal dominant, G2P) PMID:9727418 PMID:10425035
